Set: spindle defective early emb WBPhenotype:0000759
Species: Caenorhabditis elegans
Database: WormEnrichr library RNAi Phenotypes WormBase 2018
Set type: genes associated with a phenotype

Genes (20):
dcn-1, klp-16, ima-2, gpa-16, klp-15, dnc-2, txdc-9, knl-3, imb-1, sas-5, cdc-14, air-1, ran-1, mel-28, klp-3, sas-4, C17G10.13, dnc-1, klp-17, zen-4
